# Keratins, type II

Organism: Homo sapiens
Source: HGNC gene groups

Type II keratins (or Type II cytokeratins) constitutes the Type II intermediate filaments (IFs) of the intracytoplasmatic cytoskeleton, which is present in all mammalian epithelial cells. The type 2 cytokeratins consist of basic or neutral, high molecular weight proteins which in vivo are arranged in pairs of heterotypic Type I and Type II keratin chains, coexpressed during differentiation of simple and stratified epithelial tissues. It has been seen that Type II Keratins are developed before Type 1 keratins during human embryonic development. Type II cytokeratins are encoded on chromosome 12q. References: PMID:16831889.

Members (30):
KRT74, KRT8, KRT73, KRT6B, KRT6A, KRT85, KRT76, KRT89P, KRT87P, KRT78, KRT3, KRT86, KRT7, KRT88P, KRT84, KRT2, KRT79, KRT82, KRT83, KRT4, KRT81, KRT75, KRT80, KRT6C, KRT1,
KRT71, KRT5, KRT72, KRT77, KRT90P

Identifier: HGNC group 609
Parent terms: subgroup of Keratins (KRT)
